GO term: lipid droplet formation
Species: Xenopus laevis
Database: Gene Ontology annotations
Description: A process that results in the assembly, arrangement of constituent parts of a lipid droplet.
Identifier: GO:0140042
Synonyms: adiposome formation; lipid body formation; lipid particle formation
Parent terms: is a lipid droplet organization; is a membraneless organelle assembly; part of lipid storage
Aspect: biological process
Evidence codes: IEA electronic annotation; ISS sequence or structural similarity

Genes annotated directly (2):
- bscl2.L (Berardinelli-Seip congenital lipodystrophy 2 (seipin) L homeolog): acts upstream of or within, IEA
- zfyve1.L (zinc finger FYVE-type containing 1 L homeolog): acts upstream of or within, IEA

Genes annotated directly: acts upstream of or within, ISS (4):
fitm2.L ldaf1.S aup1.S ldaf1.L
